# SB-334867

Organism: Homo sapiens
Source: DGIdb

Targets (4):
- CYP1A2 (cytochrome P450 family 1 subfamily A member 2): DTC
- CYP2D6 (cytochrome P450 family 2 subfamily D member 6 (gene/pseudogene)): DTC
- HCRTR1 (hypocretin receptor 1): inhibitor; GuideToPharmacology
- HCRTR2 (hypocretin receptor 2): inhibitor; GuideToPharmacology
